Organism: Homo sapiens
Source: Human Phenotype Ontology gene annotations

Genes with this phenotype in their diseases (23):
- ATM (ATM serine/threonine kinase): ataxia telangiectasia (OMIM:208900, 2/2)
- GNAQ (G protein subunit alpha q): Sturge-Weber syndrome (ORPHA:3205, occasional)
- GDF2 (growth differentiation factor 2): Hereditary hemorrhagic telangiectasia (ORPHA:774, occasional)
- DDB2 (damage specific DNA binding protein 2): Xeroderma pigmentosum (ORPHA:910, very frequent)
- ERCC3 (ERCC excision repair 3, TFIIH core complex helicase subunit): Xeroderma pigmentosum (ORPHA:910, very frequent)
- ERCC5 (ERCC excision repair 5, endonuclease): Xeroderma pigmentosum (ORPHA:910, very frequent)
- SETX (senataxin): spinocerebellar ataxia, autosomal recessive, with axonal neuropathy 2 (OMIM:606002, occasional)
- CTSA (cathepsin A): galactosialidosis (OMIM:256540)
- GLA (galactosidase alpha): Fabry disease (ORPHA:324, very frequent)
- SASH1 (SAM and SH3 domain containing 1): pigmentation defects-palmoplantar keratoderma-skin carcinoma syndrome (OMIM:618373, 1/2)
- PCNA (proliferating cell nuclear antigen): ataxia-telangiectasia-like disorder 2 (OMIM:615919, 3/4)
- PEX6 (peroxisomal biogenesis factor 6): Autosomal recessive spinocerebellar ataxia-blindness-deafness syndrome (ORPHA:95433, frequent)
- XPC (XPC complex subunit, DNA damage recognition and repair factor): Xeroderma pigmentosum (ORPHA:910, very frequent)
- RNF168 (ring finger protein 168): RIDDLE syndrome (ORPHA:420741, occasional)
- ACVRL1 (activin A receptor like type 1): telangiectasia, hereditary hemorrhagic, type 2 (OMIM:600376); Hereditary hemorrhagic telangiectasia (ORPHA:774, occasional)
- ERCC4 (ERCC excision repair 4, endonuclease catalytic subunit): Xeroderma pigmentosum (ORPHA:910, very frequent)
- ERCC2 (ERCC excision repair 2, TFIIH core complex helicase subunit): Xeroderma pigmentosum (ORPHA:910, very frequent)
- SMAD4 (SMAD family member 4): Hereditary hemorrhagic telangiectasia (ORPHA:774, occasional)
- NBN (nibrin): Nijmegen breakage syndrome (OMIM:251260, 5/11)
- LIG1 (DNA ligase 1): immunodeficiency 96 (OMIM:619774, 1/1)
- MASP1 (MBL associated serine protease 1): 3MC syndrome 1 (OMIM:257920)
- XPA (XPA, DNA damage recognition and repair factor): Xeroderma pigmentosum (ORPHA:910, very frequent)
- ENG (endoglin): Hereditary hemorrhagic telangiectasia (ORPHA:774, occasional); telangiectasia, hereditary hemorrhagic, type 1 (OMIM:187300)

Phenotype: Conjunctival telangiectasia
The presence of small (ca. 0.5-1.0 mm) dilated blood vessels near the surface of the mucous membranes of the conjunctiva.
Identifier: HP:0000524
Synonyms: Conjunctival telangiectases; Small dilated blood vessels near membrane covering front of eye and eyelids; Telangiectasia, conjunctival
Parent terms: is a Abnormal morphology of the conjunctival vasculature; is a Mucosal telangiectasiae
